Gene set: DUSP12 human tf ARCHS4 coexpression
Species: Homo sapiens
Database: Enrichr library ARCHS4 TFs Coexp
Set type: genes whose expression correlates most with the named gene across public RNA-seq samples
Resource: http://amp.pharm.mssm.edu/archs4

Genes (299):
ACD, ACTBP2, ACTR10, ANAPC11, APEX1, ARL17B, ARL3, ARL4D, ATAT1, ATP5MJ, ATP5MK, ATP5PF, ATP5PO, ATP6V1G1, BBS7, BCAS2, BCCIP, BEX3, BEX4, BRD3, BRIX1, BTF3L4, BUD31, C11orf58, C18orf32,
CALM2, CAMLG, CCDC90B, CCT2, CDC123, CDKL3, CFAP20, CIAPIN1, CISD2, CNBP, CNOT10, COA3, COPS4, COX16, COX7A2, COXFA4, CREB3, CSTF3, CTB-25J19.1, CTD-3105H18.18, CXADR, CYCS, DAD1, DCAF13, DCLRE1C,
DDX5, DEPDC1B, DGUOK, DIABLO, DNAAF2, DNAJA1, DNTTIP2, DPH5, DPM1, DPY30, DTD1, DYNLT1, EEF1E1, EIF1B, EIF4A3, EMC4, ENY2, EXOSC3, EXOSC7, EXOSC8, FOXR1, GDAP1, GEMIN2, GET1, GNAI3,
GSTA4, GTF2A2, GTF2F2, GTF3C6, H2AZ1, HAUS1, HDAC2, HIKESHI, HMGN2, HMGN3, HNRNPCL1, HNRNPCL2, HNRNPCL3, HNRNPCL4, HNRNPDL, HPF1, HSPE1-MOB4, IFT52, ILF2, IP6K2, ISCA2, JPT1, KHDC1P1, KLF17, KNSTRN,
LCMT1, LDHB, LRRC49, LSM3, LSM5, MAD2L1, MALSU1, MAP1LC3B, MBD3L2, MBIP, MDH1, MEAF6, MED10, MED21, MED4, MED6, METTL5, METTL6, MLLT11, MMADHC, MORF4L1, MORF4L2, MPLKIP, MRPL13, MRPL15,
MRPL18, MRPL20, MRPL22, MRPL39, MRPL42, MRPL47, MRPL48, MRPL55, MRPS17, MRPS23, MRPS31, MTF2, NAE1, NCBP2, NCBP2AS2, NDUFA6, NDUFB6, NDUFC1, NDUFV2P1, NHP2, NIFK, NME1, NOP58, NREP, NUTF2,
NVL, OCIAD2, ORC3, OSTC, PAFAH1B3, PAIP2, PAK1IP1, PARP2, PCMT1, PDCL3, PET100, PFDN1, PFDN2, PFDN4, PHAX, PJA1, POLR2F, POLR2G, POLR2J2, POLR2K, POMP, POP5, PPIL4, PRAMEF18, PRAMEF19,
PRAMEF20, PRAMEF22, PRAMEF5, PRKRA, PRPF38A, PRPSAP2, PSMA1, PSMA2, PSMA3, PSMA4, PSMA6, PSMA7, PSMB1, PSMB5, PSMB6, PSMB7, PSMC1P1, PSMC6, PSMD12, PSMD14, PSPH, PSPHP1, PTBP2, PTRH2, PWP1,
RAE1, RAN, RBM4, RBM8A, RBX1, RIMKLB, RNF113A, RNF2, RO60, RP11-432M8.17, RP11-449H3.3, RP11-554D14.4, RP11-599B13.6, RP11-80H18.3, RP11-88I21.1, RPA3, RPF1, RPL15, RPP30, RRP15, SAAL1, SARNP, SCNM1, SEC61B, SELENOH,
SEPTIN7, SERF1A, SF3B6, SKA2, SKP1, SLC25A14, SMN2, SNRPA1, SNRPB2, SNRPC, SNRPD2, SNRPE, SNRPG, SNU13, SOX11, SRP14, SRP9, SRSF3, SRSF7, SS18L2, SSBP1, STARD3NL, STMN1, SUB1, SUMO1,
SUMO2, TAF7, TAF9, TBCC, TBP, TBPL1, TCP1, TIMM17A, TIMM23, TIMM8B, TMEM11, TMEM126A, TMEM14B, TMSB15A, TMSB15B, TOMM5, TPRKB, TRIM60, TRMT10C, TRMT112, TUBA1A, TXNDC17, TXNL1, UBE2E3, UBE2N,
UQCRFS1P1, USP11, VBP1, VDAC2, VPS29, VPS72, VTA1, YIPF5, YWHAQ, ZC2HC1A, ZFP37, ZNF140, ZNF253, ZNF260, ZNF280C, ZNF286A, ZNF286B, ZNF300, ZNF679, ZNF735, ZNF738, ZNHIT3, ZSCAN4, ZSCAN5B
